# regulation of fat cell apoptotic process

Organism: Rattus norvegicus
Source: Gene Ontology annotations
Aspect: biological process
Evidence codes: IEA electronic annotation; ISO sequence orthology

Any process that modulates the frequency, rate or extent of fat cell apoptotic process.

Genes annotated directly (1):
- Sptlc1 (serine palmitoyltransferase, long chain base subunit 1): involved in, IEA; ISO

Further genes annotated to more specific terms (1):
- Lep (leptin)

Identifier: GO:1904649
Synonyms: regulation of adipocyte apoptotic process; regulation of adipose cell apoptotic process
Parent terms: is a regulation of apoptotic process
Regulates: regulates fat cell apoptotic process
Child terms with annotated genes: positive regulation of fat cell apoptotic process (1)
